Organism: Homo sapiens
Source: miEAA, miRBase Seed family mature

microRNAs (2):
- hsa-miR-3130-5p
- hsa-miR-4482-5p

microRNA set: ACCCAGU
